Gene list: BL1574 (CDC2L6)
Species: Homo sapiens
Database: Harmonizome dataset NURSA Protein Complexes
Set type: protein complex
Association: protein-protein complex associations by identification of protein in complex recovered using IP-MS
Measurement: protein complex by immuno-precipitation followed by mass spectrometry

Genes (162):
EIF4A2, HNRNPU, TARDBP, TOP1MT, FBLL1, PCBP1, LMNA, IQGAP1, DDX41, ITGAM, MKI67, RPS4X, MYH9, GNL3L, ACTC1, PDS5A, CCT5, POLR1B, U2SURP, POLDIP3, SMARCA5, HCFC1, SAP30BP, NUP155, DKC1,
DLAT, DDX39A, UBTF, DHX15, HLTF, TUBB, ALYREF, POLR1E, NAT10, SNRPB2, DDX21, TAF6, AMBRA1, SMARCA4, TRIP13, TBL1Y, NHP2, FBL, TOP2B, MATR3, DDX46, TBL3, COPA, RBM39, SNRNP200,
U2AF1, DDX3Y, DDX50, ARHGEF2, POLR1C, DSP, TUBA3E, BLM, CLASP1, SEPTIN9, DDX19A, SMC2, TAF5, RAVER1, C4B, ZNF148, DNM2, NOP56, PHF8, TTK, HNRNPK, PDHX, SCAF8, EEF1A2, HELLS,
SNRPA, TCOF1, RIF1, MAP7D3, POLR1A, MSH6, PRPF8, ELOA, HSP90AB1, DDX5, PTBP1, TOP2A, TOP1, SCAF4, NUDT21, HSPA1L, HECTD3, HSP90AA1, GTF2IRD1, SMC3, PRPF40A, HSPA6, RUVBL1, CCT4, CLTC,
HDAC1, PICALM, NUMA1, HSPA5, PARP1, GTF3C1, MRE11, DDIT4, MYBBP1A, EIF4G1, RANGAP1, CCAR2, RPS27A, CKAP5, DDX52, SMC1A, DCD, HSPA1B, EEF1A1, DDX3X, POLR2E, ACTL6A, RBM25, PCBP2, HNRNPH2,
NOLC1, FNBP4, HNRNPM, COIL, RFC1, RFC3, NUP133, GTF2I, EIF4A3, XPO1, CLASP2, DDX17, RFC2, HSPA8, ACTB, KIF14, RACGAP1, SYMPK, MTA2, RRP1B, SMARCC2, MAD1L1, KIF23, POLR1G, CNOT1,
CHERP, S100A9, RPRD2, RAD50, RFC4, KHDRBS1, RBM15, TUBA1B, CDK11A, CCDC9, CPSF6, NOP58
